Disease: Motor Neuron Disease
Species: Homo sapiens
Database: Comparative Toxicogenomics Database
Identifier: MESH:D016472

Marker or mechanism genes (4):
- PNPLA6 (patatin like domain 6, lysophospholipase): PMID 18313024, 20603202
- PRDX3 (peroxiredoxin 3): PMID 16702190
- SOD1 (superoxide dismutase 1): PMID 16702190
- VIM (vimentin): PMID 16831193
